Cell type: Enterocytes, Intestine
Species: Homo sapiens
Database: singleCellBase
Papers: Single-cell transcriptome analysis reveals differential nutrient absorption functions in Human intestine
Tissue: Intestine

Markers, PMID 31753849 (4):
ALPI, FABP2, SLC26A3, TMEM37
